Organism: Mus musculus
Source: MSigDB 2026.2.Mm, Mammalian Phenotype Ontology

Members (9):
- Psen1 (presenilin 1)
- Apln (apelin)
- Vegfa (vascular endothelial growth factor A)
- Plxnd1 (plexin D1)
- Wasf2 (WASP family, member 2)
- Cdc42ep1 (CDC42 effector protein 1)
- Mb (myoglobin)
- Pdgfb (platelet derived growth factor subunit B)
- Prokr1 (prokineticin receptor 1)

Gene list: MP_ABNORMAL_CAPILLARY_DENSITY
any anomaly in the number of capillaries in a given cross-sectional area of a tissue
Exact source: MP:0020328
